Relations of Homo sapiens CACNG7 in curated interaction databases, through Pathway Commons

CACNG7 interacts with ACSL1 (BioGRID) [PMID 33961781]; CEP78 (BioGRID) [PMID 33961781]; CYBA (BioGRID) [PMID 33961781]; FBXL6 (BioGRID) [PMID 33961781]; FUT8 (BioGRID) [PMID 33961781]; HLA-DRB1 (BioGRID) [PMID 33961781]; HSPA5 (BioGRID) [PMID 33961781]; IQSEC1 (BioGRID) [PMID 33961781]; KIRREL1 (BioGRID) [PMID 33961781]; PLD2 (BioGRID) [PMID 33961781]; RAB29 (BioGRID) [PMID 33961781]; SAMM50 (BioGRID) [PMID 33961781]; SLC25A4 (BioGRID) [PMID 33961781]; SLC25A6 (BioGRID) [PMID 33961781]; SLC38A5 (BioGRID) [PMID 33961781]; SPACA1 (IntAct/BioGRID) [PMID 32296183]; TSPYL1 (BioGRID) [PMID 33961781]; UCK2 (BioGRID) [PMID 33961781]; VRK2 (BioGRID) [PMID 33961781].